Transcription factor: MNT (MAX network transcriptional repressor)
Species: Homo sapiens
Database: ChEA3 tissue library, colon
Content: genes co-expressed with the factor in samples of this tissue

Co-expressed genes (300):
ZSWIM8, SPNS1, GFOD3P, RP11-384K6.6, CHFR, OAZ2, R3HDM2, CLCN6, RP11-274B21.2, GTF2IP13, CLUHP3, NEURL4, MAN2A2, SSPOP, GTF2IP12, CCDC200, PRR12, AC005154.7, RP11-574K11.31, AMPD2, GPR162, CROCC, RP11-291L22.9, KIAA1614, SMIM35,
PCBP2, BRD4, RP11-726G1.1, ADAMTSL4, CCDC180, SGSM2, AGAP7P, CIC, RELT, DUOX1, SIGLEC16, PHF24, GTF2IP20, PKD1P6, FAM231D, CARD14, DLGAP2, SLX4, MAPKBP1, CAMTA2, ZFP92, ZNF154, ALDH3B1, SCIMP, PIK3R6,
KMT2B, CELF6, GRAMD1A, RP11-106M3.2, BICRA, SH3BP5, MYADM, CROCCP2, CSPG4P10, AMZ1, METTL21EP, ZBTB32, RP11-274B21.12, TBC1D3B, MRNIP, MGRN1, ATXN2L, AGAP6, MC1R, VPS11, THBS3, KIAA0040, AGAP4, CAPN3, ZCCHC18,
CRTC3, SLC71A3P, GHRL, EIF4ENIF1, PLK3, SERHL2, CACNA2D3, PPP1R9B, ICOSLG, RUNDC3A, KRT73, TJAP1, HCG27, PGAM2, FAM86B3P, MLIP, WDTC1, TNFSF14, CLEC20A, PDPK2P, COL6A4P2, FAM238A, MATN1, RPL23AP1, AGAP9,
SLC26A11, RIPOR1, SIGLEC22P, KDM6B, MAP3K12, TSPAN14, ZC3H10, PLEKHG2, RNASE3, ACR, CEP164P1, PZP2P, GRIP2, GNB5, ESRRAP2, RRN3P2, BRD3OS, NRN1L, PGA5, CSAD, PDPR, RP11-403P17.5, SIGLEC10, VENTX, NR2E3,
ARID1A, RP11-949J7.8, SYT16, DNAJB13, ATG9B, ST3GAL2, SPDYE2B, ZNF550, DISC1, ADAM20P1, TPBGL, LASP1NB, FLYWCH1, SLC12A5, RPL18P10, PRMT2IP, BPIFB9P, NBPF8, SLC68A1, RP11-755J8.1, SETD1B, NUP210P3, GFAP, ORAI3, NCOR2,
RP1-283E3.4, NPPA, SPDYE5, AF011889.5, AC007875.2, CYP4F23P, CDRT15, AC073135.8, CICP6, ANTXRLP1, RP3-465N24.5, AGAP10P, ULK4P1, ULK4P2, CTD-2285G11.1, CTD-3088G3.8, AC016582.2, SAMD4B, RFX1, KIF28P, BTNL10P, GOLGA8M, RP11-52B19.10, BP-2189O9.2, ENPP7P2,
KCNK4, RFPL2, HAUS5, RNF215, SLC27A1, RP11-458D21.5, RP11-69H7.2, FLRT1, SH3TC1, NPIPA1, CUL9, RP11-23J9.7, RFPL1, C5orf67, SLX1A, FAM90A2P, SERTM2, AC004381.8, BMS1P2, CSPG4P13, ZNF705EP, KRT72, AC213203.1, RP11-17M15.2, HSFY2,
RP4-614O4.11, CSPG4P11, GRIFIN, ZNF316, CAPN10, PFN1P8, POM121L9P, LILRP2, RP11-345P4.6, CCDC179, RPSAP41, CD99P1, RP11-295P9.13, CPLX3, TRIOBP, LRRC7, ST3GAL1P1, KCNG1, RP11-727A23.8, RP11-74M13.5, FAM238B, HCG22, HAPSTR1, ZNF337, RP11-848G14.2,
RP11-697N18.3, ENPP7P1, RP11-690I21.3, RP11-392E22.5, AC023908.1, ACKR5, KRTAP5-11, RP11-551L14.8, SPDYE18, RP11-353N4.5, PEX5L, TRGV8, BCRP2, SEC16B, OR2A4, PFN1P6, RP11-508N22.9, PPP1R2P1, PFN1P3, CTXN2, RP11-231C14.6, AKR1C8, CH17-472G23.2, XX-FW81066F1.2, NBPF5P,
OR2A1, BP-2171C21.2, TRIM17, IFITM4P, PLEKHM1, AC010642.2, AC131097.4, OR8T1P, RP1-172N19.1, LINC00674, RP11-403I13.9, PRSS51, SIN3B, CLDN34, CR848007.2, RP11-192I24.1, KRT6C, TRGV1, RASA4, CTD-2207L17.1, RP11-885B4.2, IDS, RP11-586K12.13, WDR81, RP11-481L19.2,
RP5-937E21.8, SAPCD1, MOXD2P, HMGN2P35, AC007283.4, DEFB131A, RP11-481L19.3, RP11-64D22.5, VASH1, GPR79P, RP11-15B24.3, ENPP7P3, GRM3, PFN1P4, ERLEC1P1, TRIM41, DEFB109D, RP11-382B18.5, RAB28P5, KDM2A, RP11-157L3.6, RP11-1221G12.2, TP53TG3D, RP11-262H14.11, PDZK1P1
